# TIF2 (NCOA2)

Organism: Homo sapiens
Source: Harmonizome dataset NURSA Protein Complexes
Set type: protein complex
Association: protein-protein complex associations by identification of protein in complex recovered using IP-MS
Measurement: protein complex by immuno-precipitation followed by mass spectrometry

Genes (319):
ACTA1, ACTB, ACTBL2, ACTC1, ACTN4, AHCY, AIMP1, AKR1C3, ALDOA, ALYREF, AMPD2, ANXA5, APOBEC3D, APTX, ARF1, ARF4, ARL1, ATRX, B3GLCT, CBX3, CCAR2, CCDC86, CCT3, CD2BP2, CDC5L,
CFAP20, CFL1, CHD1, CLASP1, CLTC, CNN2, COPZ1, CSNK2A1, CSNK2A2, CSNK2B, DACT1, DAXX, DCD, DDB1, DDX17, DDX18, DDX21, DDX39A, DDX47, DDX5, DDX50, DDX52, DEK, DHRS2, DHX15,
DHX9, DKC1, DSG1, DSP, DUSP9, DYNLL2, EEF1A1, EEF1A2, EEF1D, EFTUD2, EIF2S1, EIF4A2, EIF5AL1, EIF6, ELAVL1, ELOB, ENO1, ENO3, EXOSC1, EXOSC10, EXOSC6, EXOSC7, EXOSC8, EXOSC9, FBL,
FBLL1, FER, FES, FHL2, FLNA, GAPDH, GAPDHS, GAR1, GTF3C3, GTF3C4, GTF3C5, H1-1, H1-3, H2AC8, H2BC10, H4C16, HDAC1, HDLBP, HMGA1, HMGB1, HNF4A, HNRNPA0, HNRNPA1, HNRNPA2B1, HNRNPA3,
HNRNPAB, HNRNPC, HNRNPF, HNRNPK, HNRNPM, HNRNPR, HNRNPU, HRNR, HSP90AA1, HSP90AB1, HSP90B1, HSPA1B, HSPA5, HSPA6, HSPA8, HSPA9, IDH1, IGF2BP3, ILF2, ILF3, IMP3, JUP, KHSRP, LASP1, LDHA,
LIG3, LOC100130283, LRRC15, MAP1A, MATR3, MDC1, MKI67, MTTP, MYL12A, NACA, NAT10, NCOA2, NCOA3, NHP2, NIP7, NME1, NOLC1, NONO, NOP10, NOP2, NOP56, NOP58, NPM1, NUCLEOLIN, NUDT6,
NUMA1, PABPC1, PARP1, PBRM1, PCBP1, PCBP2, PCM1, PCMT1, PDCD11, PDIA3, PDIA6, PDXDC1, PEBP1, PGK1, PKP1, POLDIP3, PPIA, PPIB, PPP1CC, PRDX1, PRDX2, PRDX6, PRPF6, PRPF8, PSMA6,
PSMB1, PSME1, PSME2, PSME3, PTBP1, RAB2A, RALY, RALYL, RAN, RANBP1, RBBP4, RBM15, RBM39, RBMXL1, RFC1, RFC2, RFC3, RFC4, RFC5, RIF1, RPL10, RPL10A, RPL11, RPL12, RPL13,
RPL13A, RPL14, RPL15, RPL17P39, RPL18, RPL18A, RPL19, RPL21, RPL22, RPL23, RPL23A, RPL24, RPL26L1, RPL27, RPL27A, RPL28, RPL29, RPL3, RPL31, RPL34, RPL35, RPL36, RPL4, RPL6, RPL7,
RPL8, RPL9, RPLP0, RPLP2, RPS11, RPS13, RPS14, RPS15A, RPS16, RPS18, RPS19, RPS20, RPS23, RPS24, RPS25, RPS27A, RPS3, RPS4X, RPS4Y1, RPS5, RPS7, RPS8, RPS9, RPSA, RRBP1,
RUVBL1, RUVBL2, SAR1B, SEPTIN2, SEPTIN9, SF3A1, SF3B1, SF3B2, SF3B3, SFN, SFPQ, SKP1, SLX9, SMARCA1, SMARCA4, SMARCA5, SMARCB1, SMARCC1, SMARCC2, SNRNP200, SNRPA1, SNRPB2, SNRPD3, SNRPE, SNRPN,
SNU13, SOD1, SOX9, SPATS2L, SPTAN1, SPTBN1, SRP14, SRP68, SRRM2, SRSF3, SSRP1, STAU1, STK4, SUB1, SUPT16H, TARDBP, TBC1D20, TCOF1, TMPO, TNIP1, TOP1, TOP1MT, TOP2A, TOP2B, TP53BP2,
TPI1, TUBA1B, TUBA3E, TUBB, TUBB2A, TUBB4B, TUBB6, U2AF1, U2AF2, UBR5, UBTF, UGDH, URB2, WDR5, XRCC1, YWHAB, YWHAE, YWHAQ, YWHAZ
